Organism: Canis lupus familiaris
Source: Gene Ontology annotations
Aspect: biological process
Evidence codes: IEA electronic annotation

Genes annotated directly (2):
- ABCG5 (ATP binding cassette subfamily G member 5): involved in, IEA
- ABCG8 (ATP binding cassette subfamily G member 8): involved in, IEA

GO term: negative regulation of intestinal cholesterol absorption
Any process that stops, prevents, or reduces the frequency, rate or extent of uptake of cholesterol into the blood by absorption from the intestine.
Identifier: GO:0045796
Synonyms: down regulation of cholesterol absorption; down-regulation of cholesterol absorption; downregulation of cholesterol absorption
Parent terms: is a regulation of intestinal cholesterol absorption; is a negative regulation of intestinal lipid absorption
Regulates: negatively regulates intestinal cholesterol absorption
